The Oncogenic Action of D-2-Hydroxyglutarate in Hydroxyglutaric aciduria
Homo sapiens, SMPDB, Enrichment Map gene sets

Identifier: SMP0002359

Genes (27):
- SUCLG2 (succinate-CoA ligase GDP-forming subunit beta)
- SDHB (succinate dehydrogenase complex iron sulfur subunit B)
- D2HGDH (D-2-hydroxyglutarate dehydrogenase)
- CS (citrate synthase)
- IDH3A (isocitrate dehydrogenase (NAD(+)) 3 catalytic subunit alpha)
- GLS2 (glutaminase 2)
- IDH3G (isocitrate dehydrogenase (NAD(+)) 3 non-catalytic subunit gamma)
- DLAT (dihydrolipoamide S-acetyltransferase)
- MPC1 (mitochondrial pyruvate carrier 1)
- PDHB (pyruvate dehydrogenase E1 subunit beta)
- PDHA1 (pyruvate dehydrogenase E1 subunit alpha 1)
- ACO2 (aconitase 2)
- SDHA (succinate dehydrogenase complex flavoprotein subunit A)
- IDH2 (isocitrate dehydrogenase (NADP(+)) 2)
- SDHD (succinate dehydrogenase complex subunit D)
- SUCLG1 (succinate-CoA ligase GDP/ADP-forming subunit alpha)
- IDH3B (isocitrate dehydrogenase (NAD(+)) 3 non-catalytic subunit beta)
- DLD (dihydrolipoamide dehydrogenase)
- L2HGDH (L-2-hydroxyglutarate dehydrogenase)
- DLST (dihydrolipoamide S-succinyltransferase)
- ACO1 (aconitase 1)
- FH (fumarate hydratase)
- GLUD1 (glutamate dehydrogenase 1)
- PC (pyruvate carboxylase)
- IDH1 (isocitrate dehydrogenase (NADP(+)) 1)
- DHTKD1 (dehydrogenase E1 and transketolase domain containing 1)
- SDHC (succinate dehydrogenase complex subunit C)
